Phenotype: Restricted chest movement
Species: Homo sapiens
Database: Human Phenotype Ontology gene annotations
Identifier: HP:0006596
Parent terms: is a Limitation of joint mobility; is a Abnormal rib cage morphology

Genes with this phenotype in their diseases (1):
- GNPTAB (N-acetylglucosamine-1-phosphate transferase subunits alpha and beta): Mucolipidosis type II (ORPHA:576, very frequent)
